# Bowen-Conradi syndrome

Organism: Drosophila melanogaster
Source: Alliance of Genome Resources disease annotations
Evidence codes: IEA electronic annotation

A syndrome that is characterized by growth delays, failure to thrive and malformations of the head and face that results in infantile death, has material basis in homozygous mutation in the EMG1 gene on chromosome 12p13.

Associated genes (1):
- CG3527 (uncharacterized protein): implicated via orthology, IEA based on EMG1 (Hsa), EMG1 (Sce), Emg1 (Mmu)

Identifier: DOID:0050684
Synonyms: Bowen-Conradi Hutterite syndrome; Bowen Hutterite syndrome; BWCNS
Parent terms: is a autosomal recessive disease; is a syndrome; is a Fetal Growth Retardation; is a Psychomotor Disorders
